Organism: Homo sapiens
Source: miEAA, NPInter mature

microRNAs (165):
hsa-miR-22-3p, hsa-miR-487a-3p, hsa-miR-5195-3p, hsa-miR-202-3p, hsa-miR-25-3p, hsa-miR-452-3p, hsa-miR-146a-3p, hsa-miR-376a-3p, hsa-miR-331-3p, hsa-miR-92b-3p, hsa-miR-4306, hsa-miR-302a-3p, hsa-miR-376c-3p, hsa-miR-33a-3p, hsa-miR-373-3p, hsa-miR-103a-2-5p, hsa-miR-338-3p, hsa-miR-4644, hsa-miR-485-3p, hsa-miR-132-3p, hsa-miR-129-5p, hsa-miR-92a-1-5p, hsa-miR-136-3p, hsa-miR-542-3p, hsa-miR-29b-2-5p,
hsa-miR-146b-5p, hsa-miR-362-5p, hsa-miR-363-5p, hsa-miR-455-3p, hsa-miR-4676-3p, hsa-miR-4782-5p, hsa-miR-200a-5p, hsa-miR-28-3p, hsa-miR-27b-3p, hsa-miR-326, hsa-miR-130a-3p, hsa-miR-302e, hsa-miR-125b-5p, hsa-miR-224-5p, hsa-miR-3129-5p, hsa-miR-93-3p, hsa-miR-154-3p, hsa-miR-6884-5p, hsa-miR-106a-3p, hsa-miR-96-5p, hsa-miR-424-5p, hsa-miR-526b-3p, hsa-miR-328-3p, hsa-miR-876-5p, hsa-miR-433-3p,
hsa-miR-3184-3p, hsa-miR-181b-3p, hsa-miR-449a, hsa-miR-495-3p, hsa-miR-500b-5p, hsa-miR-4319, hsa-miR-302d-3p, hsa-miR-708-3p, hsa-miR-3681-3p, hsa-miR-216a-3p, hsa-miR-187-3p, hsa-miR-130b-3p, hsa-miR-34c-5p, hsa-miR-543, hsa-miR-301b-3p, hsa-miR-1306-3p, hsa-miR-125a-3p, hsa-miR-141-3p, hsa-miR-488-3p, hsa-miR-494-3p, hsa-miR-520d-5p, hsa-miR-6866-3p, hsa-miR-3666, hsa-miR-3064-3p, hsa-miR-375-3p,
hsa-miR-6504-3p, hsa-miR-129-2-3p, hsa-miR-501-3p, hsa-miR-145-3p, hsa-miR-20b-3p, hsa-miR-204-3p, hsa-miR-185-3p, hsa-miR-409-5p, hsa-miR-520a-5p, hsa-miR-520b-3p, hsa-miR-502-5p, hsa-miR-454-3p, hsa-miR-361-3p, hsa-miR-323a-3p, hsa-miR-217-5p, hsa-miR-551b-5p, hsa-miR-106b-3p, hsa-miR-199a-5p, hsa-miR-532-3p, hsa-miR-133b, hsa-miR-3167, hsa-miR-155-3p, hsa-miR-330-3p, hsa-miR-490-3p, hsa-miR-29a-5p,
hsa-miR-218-1-3p, hsa-miR-33b-3p, hsa-miR-378c, hsa-miR-182-3p, hsa-miR-7-2-3p, hsa-miR-503-3p, hsa-miR-520c-3p, hsa-miR-379-3p, hsa-miR-6893-3p, hsa-miR-5590-3p, hsa-miR-519d-3p, hsa-miR-15b-5p, hsa-miR-188-3p, hsa-miR-34a-3p, hsa-miR-7153-5p, hsa-miR-19b-1-5p, hsa-miR-520f-3p, hsa-miR-144-3p, hsa-miR-346, hsa-miR-668-3p, hsa-miR-382-5p, hsa-miR-520e-3p, hsa-miR-4295, hsa-miR-219a-5p, hsa-miR-23b-3p,
hsa-miR-1271-3p, hsa-miR-665, hsa-miR-449b-3p, hsa-miR-539-3p, hsa-miR-376b-3p, hsa-miR-874-3p, hsa-miR-135b-5p, hsa-miR-5688, hsa-miR-372-3p, hsa-miR-212-5p, hsa-miR-491-3p, hsa-miR-195-3p, hsa-miR-892c-3p, hsa-miR-370-3p, hsa-miR-342-3p, hsa-miR-196b-3p, hsa-miR-301a-3p, hsa-miR-423-5p, hsa-miR-384, hsa-miR-3139, hsa-miR-9-5p, hsa-miR-152-3p, hsa-miR-365b-3p, hsa-miR-302b-3p, hsa-miR-199b-5p,
hsa-miR-760, hsa-miR-497-3p, hsa-miR-23c, hsa-miR-16-1-3p, hsa-miR-1298-5p, hsa-miR-23a-3p, hsa-miR-582-3p, hsa-miR-149-3p, hsa-miR-4262, hsa-miR-365a-3p, hsa-miR-142-3p, hsa-miR-367-3p, hsa-miR-296-3p, hsa-miR-493-5p, hsa-miR-211-3p

microRNA set: HCG18
